# NKX6-1 (NK6 homeobox 1)

Organism: Homo sapiens
Source: ChEA3 tissue library, retina
Content: genes co-expressed with the factor in samples of this tissue

Co-expressed genes (300):
PROKR1, CHRNA1, NEUROG2, CIB4, EIF3EP1, ROBO2, RCOR2, POLB, INSYN2A, TRIM24, ZC3H12C, TFDP2, TRHR, NFYA, RP11-142C4.4, CEP57, GLYATL1P2, LDAH, HMGB2, ANKRD20A2P, PCDHB3, CTD-2517O10.5, PRDM1, FANCL, RP5-1155K23.4,
HNRNPR, ST13P20, EQTN, NPY5R, CCNA1, RP11-195B21.3, EPHA7, RP11-399F4.1, RP11-574K11.31, RSPH9, TEKT2, ZSCAN9, ZNF184, IMMP1L, PHF14, CCDC34, OR9K1P, P2RX2, PCDHB19P, ZSCAN16, PCDHB18P, THAP12P8, ARHGAP19, MED30, HMGB1,
PTF1A, PURG, MTF2, P2RY12, PGBD1, EZH2, RP11-360O19.5, RP11-203L2.3, ZNF3, ZBTB39, EXOSC8, NHLH1, CCT6A2P, ZNF311, ZNF732, TRIM71, CPAP, NSMCE4A, CEP170, MYB, LRRCC1, LRRTM3, MARCKS, ZNF704, EIF4EP3,
KCNMB4, CDCA7, SLC4A8, HNRNPA0, STOX2, TMEM218, MBL2, LOXL3, CR848007.2, CTD-2195M15.1, NRARP, CPA1, COX6CP10, RP11-480N24.4, RP1-28C20.1, ING3, TPRKB, RP11-488L18.6, RP11-70K10.2, SESTD1, ATP6V1B1, SRSF3, CTC-563A5.4, RFPL4AP5, SLC10A4,
MRPS31, HNRNPLL, SCAND3, STX18, BCL7A, TH, PRSS42P, PCDHB15, PDE7A, RP11-119F7.3, PHB1P7, HNRNPA1L2, SRSF7, KIF15, SPAST, MSH5-SAPCD1, CCT6A3P, ACBD6, BTNL2, RP11-700E23.3, OR2X1P, FUBP1, ASCL1, RP5-837I24.5, PLXNC1,
E2F8, BCL11A, ITGB3BP, SNX18P4, KCTD10P1, CNOT10, AGER, MACROH2A2, ZBTB10, RPL12P30, SNRPGP10, ZSCAN23, CNTRL, TMPO, RP11-524C21.1, NPM1P33, L1TD1, NUP54, NAA16, CAVIN4, TRIM45, ZNF705EP, OR2L9P, RP3-486I3.4, ADGRL2,
MTRF1, BRCC3P1, DLL1, ZNF454, SNX18P8, LHX9, HDAC2, CRACD, KIAA1586, RBM8A, FUT9, PTMA, TMEFF1, PCGF3, ZNF300, AC130360.8, MRPS31P4, HOXA1, DUSP12, AKT3, NSUN6, IGFBPL1, PRDM13, CR769776.3, HNRNPU,
NFYB, CUX2, TET3, ZSCAN12, HS3ST5, RCBTB2, BOLA2P3, ZNF608, RP4-730K3.3, JAKMIP2, RP11-852E15.1, SOX11, SEMA6C, RP11-175P13.3, DHX9, MSH6, ARL5B, PDS5B, ADGRA1, RP11-553K23.2, PCDHB12, PPIEL, RP11-98H4.4, NEK3, SLC2A3P2,
DRAXIN, REV1, EED, CDC7, ACVR2B, MYCL, RP11-373N22.4, FAM149B1, CEP41, GXYLT1P3, CTB-179I1.1, SMARCAD1, ASPRV1, RP11-611L7.2, ADGRB3, RPS4XP16, ZFTA, AC000374.1, SNRPEP8, PLEKHA8, ZNF138, NVL, NPR2, WDR48, RP3-403A15.5,
THUMPD2, SFPQ, RP11-183E9.2, SNRNP48, SVBP, PGBD4P3, TAS2R5, TUBB2B, EPC2, CNTLN, ARL6IP6, AC092641.2, GLI3, LHX5, NSD3, IFNK, SLC10A7, CCDC73, RP11-616L12.4, RP11-621K7.1, MED28P8, MRPS21P3, SNAPC3, CHAT, SP3,
HLA-Z, CREB1, RPL7L1P8, AC105052.1, ADGRA3, ZNF202, SENP7, RP11-341A11.3, MRPL9P1, AASDHPPT, FANCC, COX19, SPINK7, CLVS1, ZBTB12, PHF20L1, YAE1, VAX1, ZFP62, TTC14, RPS3AP42, SPSB4, NDUFAF7, DMTF1, RP11-213G2.5,
RFC5, SLCO5A1, RP11-3B12.4, EXOC1, CDC5L, HGFAC, AC092798.2, CCNJ, TPR, SNX18P9, MVB12B, MAPK8, PTPRO, ZNF322, VXN, ZNF638, CCNB2P1, PRIMPOL, SLF1, RP11-10G15.4, PSPC1, ANKRD20A1, TRA2B, SLC16A9, NDST4
